regulation of mitotic cell cycle phase transition
Macaca mulatta, Gene Ontology annotations

Any process that modulates the frequency, rate or extent of mitotic cell cycle phase transition.

Identifier: GO:1901990
Synonyms: mitotic cell cycle control
Parent terms: is a regulation of mitotic cell cycle; is a regulation of cell cycle phase transition
Regulates: regulates mitotic cell cycle phase transition
Child terms with annotated genes: regulation of exit from mitosis (6); regulation of G2/M transition of mitotic cell cycle (78); regulation of mitotic metaphase/anaphase transition (55); negative regulation of mitotic cell cycle phase transition (112); positive regulation of mitotic cell cycle phase transition (61); regulation of G1/S transition of mitotic cell cycle (78)
Aspect: biological process
Evidence codes: IEA electronic annotation

Genes annotated directly: involved in, IEA (9):
- PPP2R5D (protein phosphatase 2 regulatory subunit B'delta)
- TFAP4 (transcription factor AP-4)
- ERCC2 (ERCC excision repair 2, TFIIH core complex helicase subunit)
- UBD (ubiquitin D)
- MAD1L1 (mitotic arrest deficient 1 like 1)
- DDB1 (damage specific DNA binding protein 1)
- CDKN1B (cyclin dependent kinase inhibitor 1B)
- XPC (XPC complex subunit, DNA damage recognition and repair factor)
- ERCC3 (ERCC excision repair 3, TFIIH core complex helicase subunit)

Further genes annotated to more specific terms (202):
ZFP36L2, TOPBP1, MRNIP, NABP2, TIGAR, RAD51B, ANAPC11, CDC16, CCND2, NDC80, ATM, ZFYVE19, BRD7, RAD21, ANKRD17, CDK2AP2, MTBP, CDC25B, CDK5RAP2, SPDL1, PSME3, CDC25A, MBTPS1, MNAT1, ANAPC4,
ADAMTS1, CCNH, APPL1, LCMT1, NOP53, PLK5, PRKDC, GEN1, BRCC3, RPTOR, CDK4, RBL1, CHMP4C, CCND3, CUL3, RPP21, RFWD3, RPA2, LAMTOR1, CENPF, NEK6, E2F7, DYNC1LI1, VPS4B, ZFP36L1,
CDC14C, RAD17, ANAPC5, ZNF830, CDC7, RAB11A, BRCA1, CDC14A, INTS3, TAOK2, FBXO31, RB1, MARK3, CPAP, CENPE, DBF4B, NBN, SASS6, KNTC1, STIL, WAC, HEXIM2, BABAM2, DCUN1D3, PSME1,
ZNF655, LSM11, APPL2, A0A5F8A153, FGF10, STOX1, CDC73, KLF4, CCNE2, IK, FBXO5, ZNF207, IER3, CDKN1C, TPR, BUB1, MBLAC1, PRP4K, UBE2C, CRLF3, INO80, PLK3, HECW2, CDC25C, CPSF3,
INIP, CDC20, TAOK1, MAD2L1, ANAPC7, FHL1, AVEN, USP44, RINT1, VPS4A, KANK2, BRSK1, SNTB2, ANAPC15, RCC2, ETAA1, RIOK2, CDKN2C, CDK7, PKMYT1, TTK, CCNE1, ADAM17, ABRAXAS1, DONSON,
TFDP1, XRCC3, ATR, SKA3, PLCB1, KLHL18, DDX3X, F7EBI3, APC, GPNMB, AIF1, STK35, MIIP, HASPIN, TEX14, TM4SF5, MRE11, RAD51C, NSMCE2, BUB3, CDKN2D, BABAM1, LSM10, DLG1, WEE1,
RPS27L, CLSPN, FZR1, CDC14B, CDK1, PLK1, SOX7, NABP1, ZWINT, CDK5RAP3, LOC709988, ACVR1, GTPBP4, CCNB1, RGCC, CDKN1A, RBL2, ZWILCH, CDC6, RRM1, EIF4G1, RDX, TICRR, KMT2E, INHBA,
SKA1, ZW10, PTPN6, CCND1, PDIK1L, GPR132, MAD2L1BP, A0A1D5QZV0, UIMC1, TAOK3, FOXN3, BLM, DTL, SDE2, CDC23, DACT1, TRIP13, TP53, PRAP1, AMBRA1, KIF14, TFDP3, CHFR, BUB1B, NAE1,
RRM2, RRM2B
